mycotoxin catabolic process
Schizosaccharomyces pombe, Gene Ontology annotations

The chemical reactions and pathways resulting in the breakdown of a mycotoxin, any poisonous substance produced by a fungus.

Identifier: GO:0043387
Synonyms: mycotoxin breakdown; mycotoxin catabolism; mycotoxin degradation
Parent terms: is a toxin catabolic process; is a mycotoxin metabolic process
Aspect: biological process
Evidence codes: ISO sequence orthology

Genes annotated directly (1):
- SPOM_SPAC19G12.09 (NADH/NADPH-dependent indole-3-acetaldehyde reductase AKR3C2): involved in, ISO PMID:40147281
